cholestanetetraol 26-dehydrogenase activity
Mus musculus, Gene Ontology annotations

Catalysis of the reaction: 5beta-cholestane-3alpha,7alpha,12alpha-triol + 5 H+ + 3 O2 + 6 reduced [adrenodoxin] = (25R)-3alpha,7alpha,12alpha-trihydroxy-5beta-cholestan-26-oate + 4 H2O + 6 oxidized [adrenodoxin].

Identifier: GO:0047748
Synonyms: 5beta-cholestane-3alpha,7alpha,12alpha,26-tetraol:NAD+ 26-oxidoreductase activity; 5beta-cholestane-3alpha,7alpha,12alpha,26-tetrol dehydrogenase activity; cholestanetetrol 26-dehydrogenase activity; TEHC-NAD oxidoreductase activity
Parent terms: is a oxidoreductase activity, acting on paired donors, with incorporation or reduction of molecular oxygen, reduced iron-sulfur protein as one donor, and incorporation of one atom of oxygen
Aspect: molecular function
Evidence codes: IEA electronic annotation; ISO sequence orthology; ISS sequence or structural similarity

Genes annotated directly (1):
- Cyp27a1 (cytochrome P450, family 27, subfamily a, polypeptide 1): enables, IEA; ISS; ISO
